HuO-3N1
Homo sapiens, Harmonizome dataset Sanger Dependency Map Cancer Cell Line Proteomics

cell line derived from Osteosarcoma Tumour (Cell Model Passports, SIDM00584)

Link: https://cellmodelpassports.sanger.ac.uk/passports/SIDM00584
Set type: cell line
Association: gene-cell line associations by differential expression of genes across cell lines
Measurement: protein expression by mass spectrometry

Higher abundance (100):
RAB9A, CA2, CHI3L1, TMEM65, DECR2, SNTB1, NFIX, PRDX4, PEG10, AFF2, CALU, CALR, KRT1, KRT77, COL6A1, VPS16, GTPBP3, TECPR2, SEC24D, PLOD1, MMS19, RPS6KA1, COLGALT1, COL6A3, COLGALT2,
GPX8, STX10, PRKACA, NUB1, DDX55, COL19A1, TGFBI, BAZ2A, LMAN1, TMX3, HOMER3, LOC100653005, CARS2, VASN, EPN3, CD99, CLIC4, FAM114A1, CAPG, ATP2B3, ZWILCH, EHD2, HDAC3, PARN, NPHS1,
CACNA2D2, ALDH3A2, PPWD1, TRIP4, LRPAP1, EPB41L3, KRT2, MAGED1, SOD2, ADGRG1, WDR74, MSI1, RCN3, LRRC41, YIPF5, MMP14, WDR48, ENG, SEC61G, KRT10, CPQ, LLGL1, SEC23A, KMT2A, TK2,
LRP1, PRPSAP1, ATP2B4, PLIN2, ZNF768, SACK1H, KANK2, RAB23, PEF1, CEMIP, ANXA5, ERGIC1, BGN, KRT9, RAB27B, ATL2, PPP6R2, RBM47, COL6A2, PRIM2, SNTB2, ALMS1, DUS3L, KIF20B, SCP2

Lower abundance (96):
TANK, WDR43, METTL16, GRWD1, BMS1, INPP1, DDX56, UXS1, SPTY2D1, C20orf204, NCAPH2, SUPT6H, RNASEH2B, NRM, UTP18, NOL7, LOC105369971, ARAP1, MDN1, USP39, SELENOS, TIMELESS, RABGAP1L, CHORDC1, PRMT3,
UBE2Q1, BYSL, EEIG2, CAAP1, MORC2, HSP90AB4P, TRIM24, MED12, MLXIPL, NOP16, NDUFA8, DDX27, MSI2, UTP14A, RNF213, GTF3C5, RRP12, LOC105375357, CUL1, RBMX2, CD55, NOP14, PUS1, NDC1, PAF1,
MED30, GEMIN5, POLR1D, POLR2F, POLR1E, RRP1B, NOL10, POLR2K, TOP1, TRUB1, RCOR3, PREX1, UBR7, RPL7L1, SCAF11, PDCD11, MAK16, PSEN1, SYMPK, NOLC1, MAN2A1, ISCA2, AVEN, MRGBP, C11orf98,
POLR2A, ARL6IP4, FBXO30, RRP36, RBBP6, MYBBP1A, ZNF24, DDX21, DDX18, KIF11, LOC105375484, LAMB3, MYEF2, DDX51, PES1, RAB43, GTF3C3, TREX1, GNL3, DDX47, MRPS15
